UTP25 (Homo sapiens): relations recorded in MSigDB transcription factor motif sets

UTP25 has its expression controlled by FOXA1; FOXD1; FOXO3; LEF1.